# bacterial infectious disease

Organism: Homo sapiens
Source: DISEASES (Jensen lab), knowledge channel; confidence from 1 to 5

A disease by infectious agent that results in infection, has material basis in Bacteria.

Genes annotated directly (2):
- SAA2 (serum amyloid A2): confidence 3, AmyCo
- SAA1 (serum amyloid A1): confidence 3, AmyCo

Genes annotated directly: confidence 5, MedlinePlus (7):
CYP27B1, HLA-DRB1, LTA, PACRG, PRKN, TLR1, TLR2

Further genes annotated to more specific terms (3):
- NCSTN (nicastrin)
- PSENEN (presenilin enhancer, gamma-secretase subunit)
- PSEN1 (presenilin 1)

Identifier: DOID:104
Synonyms: bacterial infection; bacterial infections
Parent terms: is a Bacterial Infections and Mycoses
Child terms with annotated genes: primary bacterial infectious disease (7); osteomyelitis (2); Spirochaetales Infections (2); Gram-Positive Bacterial Infections (6); Bacterial Skin Diseases (3); Gram-Negative Bacterial Infections (2)
